Gene set: mitotic nuclear division (GO:0140014)
Species: Danio rerio
Database: FishEnrichr library GO Biological Process 2018
Set type: genes annotated to a Gene Ontology biological process

Genes (40):
arhgef10 bccip birc2 birc5a birc5b birc7 cdca8 cdca9 chmp2a chmp4ba chmp7 clasp2 dsn1 hira kif11 kif18a kifc1 mis12 ncapd2 ncapg ncaph nde1 ndel1a ndel1b nsl1
ppp2r2d ran recql5 si:ch1073-365p7 spast spice1 tubg1 tubgcp2 tubgcp3 tubgcp4 tubgcp5 ube2s xiap znf207a znf207b
